# HF piRNAs target genes analysis

Organism: Homo sapiens
Source: Enrichr library Enrichr Users Contributed Lists 2020
Set type: gene lists contributed by users
Resource: https://maayanlab.cloud/Enrichr

Genes (236):
UNG TMEM184A TNFRSF11B SPRY4 DNAH11 RHOB COBL NCF1B FHOD3 NTRK3 SIMC1 COL15A1 ITGB3 SIK1 ZMAT1 METTL24 HPCA KLB CABP1 EGR2 COL12A1 PLEKHA6 CEBPB COL5A3 P2RY10
TMEM52 ACKR4 CRYAA DMKN FAM180A AAK1 MORN5 CD44 KRT7 TMEM79 LGALS7B ADRA1D XRCC3 SLC27A6 GPRC5A CXCL14 TOP2A ERRFI1 FRAS1 LRRN1 MCEMP1 RASL10A MSLN CPZ LRRN2
ATP6V0A4 MMP11 OSGIN1 ERLN EPPK1 GULP1 DBP GPR39 ZFYVE28 TMEM252 WNT2B SNAI1 EGR1 ABCG4 GRID1 LRGUK LBP IRF2BP2 SORL1 THPO MAGEB18 LRRC71 TNFAIP3 RBM38 MYRF
CYP1A1 FEZ1 CEBPD TMT1B FAM222A WFDC1 ELN MEGF6 FHL1 ALDOC PTGR1 DMTN UBASH3B VSTM2B GPM6A BMP3 CHAC1 LMNTD1 THY1 AXIN2 ADRB2 ANKRD23 KLF2 APOLD1 MAPT
LGALS7 SPRY1 MAFF COL28A1 HAL ACSM3 PLEKHG6 HMCN2 ORM2 CAPSL ARHGAP20 SLPI EFS SYTL2 ZC3H6 REST LAIR1 RPRML BAIAP2L2 GRIA3 CXADR HLF ALB C7 PRRT1
NAP1L5 KISS1R B3GALT2 SACK1A CFAP53 RGS1 COL6A5 CRYGB FNDC5 IL7R ALAS2 RANGRF TSC22D3 MS4A4E CD83 APOD CELSR2 SULT1E1 SGK1 ITGA11 OLFM1 LMTK1 RWDD3 NR4A1 CSPG4
FADS6 CYP2S1 CLDN10 KCNE4 MS4A4A WNT11 CCNA2 KCNJ14 CPT1B ST6GALNAC3 PRKG1 CD22 NCAN FSIP1 GLIPR1 NCF1 TK1 CXCR4 BCAS1 CHCHD10 FLRT3 NCF1C PLAUR FST SLC1A1
DRC12 IL17RB TBC1D9 KRT79 ALDH1A3 E2F1 PCNX2 FGFR3 CMKLR1 BSPRY SPOCK2 SMAD9 ABCG1 C6 RAB15 PGF DMRT2 CHST4 CYBRD1 COL6A2 DUSP1 STAC IRF4 DCLK3 GCNT1
SPIRE2 KRT14 UHRF1 BARX1 SPATA22 KCNC3 HR ORM1 SOCS1 UPK1B VILL SNCA DGKB SMTNL2 LRFN4 CADM4 CIMAP1C CCR7 UBE2C GREM2 RACGAP1 KLHL33 RASSF6 FOXQ1 AFF2
SERPINE1 B3GNT8 SLC38A1 DDIT4 LAIR2 ADAP1 ABHD18 CCL2 JDP2 IMPA2 PTPRF
